# signal clustering (GO:1990256)

Organism: Homo sapiens
Source: miEAA, GO Annotations indirect mature

microRNAs (28):
- hsa-miR-100-3p
- hsa-miR-1304-3p
- hsa-miR-144-3p
- hsa-miR-1909-3p
- hsa-miR-21-5p
- hsa-miR-216a-5p
- hsa-miR-218-5p
- hsa-miR-3185
- hsa-miR-4270
- hsa-miR-4441
- hsa-miR-4645-3p
- hsa-miR-4695-3p
- hsa-miR-4709-3p
- hsa-miR-4714-3p
- hsa-miR-4772-3p
- hsa-miR-496
- hsa-miR-548c-3p
- hsa-miR-6132
- hsa-miR-6511b-5p
- hsa-miR-660-3p
- hsa-miR-6722-3p
- hsa-miR-6736-3p
- hsa-miR-6754-5p
- hsa-miR-6787-3p
- hsa-miR-6811-5p
- hsa-miR-6836-5p
- hsa-miR-6890-3p
- hsa-miR-8077
